# cardiac atrium development

Organism: Danio rerio
Source: Gene Ontology annotations
Aspect: biological process
Evidence codes: IMP mutant phenotype

The process whose specific outcome is the progression of a cardiac atrium over time, from its formation to the mature structure. A cardiac atrium receives blood from a vein and pumps it to a cardiac ventricle.

Genes annotated directly (1):
- acvr1l (activin A receptor, type 1 like): acts upstream of or within, IMP PMID:19232521

Further genes annotated to more specific terms (3):
fhl1a, mybpc3, nr2f1a

Identifier: GO:0003230
Parent terms: is a cardiac chamber development
Child terms with annotated genes: cardiac atrium morphogenesis (3)
